ZNF121 (zinc finger protein 121) (part 2 of 2)
Homo sapiens, GTRD 20.06

Method: at least one ChIP-seq meta-cluster of the factor in the promoter, -1000 to +100 bp from the transcription start site

Bound genes, continued:
HVCN1, IBTK, ICAM3, ICAM4, ICMT-DT, ID1, IDE, IDH1, IDH3A, IDI1, IER5, IFI30, IFI6, IFIT3, IFITM2, IFNAR1, IFNL1, IFRD1, IFT122, IFT25, IFT27, IFT56, IGF2BP1, IGF2BP2-AS1, IGF2R,
IGFLR1, IGHMBP2, IKBIP, IKBKG, IL12RB1, IL15RA, IL17D, IL17RB, IL17RC, IL19, IL1RAP, IL20, IL21R, IL34, IL4R, IL6ST, IL6ST-DT, ILDR2, ILRUN, IMP3, IMPA2, ING4, INHBE, INKA1, INKA2,
INO80, INO80B, INO80B-WBP1, INPP5B, INPP5F, INSR, INSYN1, INTS11, INTS12, INTS13, INTS14, INTS3, INTS5, INTS7, INTS8, INTS9, INVS, IPO4, IPO5, IPPK, IQCE, IQCH-AS1, IQCN, IQGAP2, IQSEC1,
IQSEC2, IRAK1, IRAK1BP1, IRF2BPL, IRF3, IRF6, ISG15, ISG20, ISL2, ISLR2, ITFG2-AS1, ITGA1, ITGA3, ITGA5, ITGAL, ITGAM, ITGB1BP1, ITGB1BP2, ITGB2, ITGB3BP, ITGB7, ITGB8, ITIH4, ITIH5, ITPK1,
ITPKA, ITPR1, ITSN1, ITSN2, JADE1, JAK3, JAM3, JARID2, JMJD1C, JMJD4, JMJD7, JOSD1, JPX, JUN, JUP, KANK2, KANSL1, KANSL1-AS1, KANSL1L, KANSL2, KANSL3, KASH5, KAT5, KAT7, KATNA1,
KAZN, KBTBD2, KBTBD4, KCNB1, KCNC3, KCNC4, KCND1, KCNG1, KCNIP2, KCNJ6, KCNK1, KCNK3, KCNN4, KCTD15, KCTD17, KCTD5, KDELR1, KDM1A, KDM2A, KDM4A, KDM4B, KDM4C, KDM5A, KEAP1, KHDC1,
KHK, KHNYN, KIAA0040, KIAA0930, KIAA1328, KIAA1328P1, KIF12, KIF16B, KIF17, KIF20A, KIF20B, KIF23, KIF27P1, KIF2C, KIF5B, KIF6, KIF9, KIFBP, KIFC2, KIRREL1, KIRREL3, KITLG, KLC1, KLC2, KLC4,
KLF6, KLHDC3, KLHDC4, KLHL27, KLHL40, KLHL42, KLHL9, KLK10, KLKP1, KMT2B, KMT2D, KMT2E, KMT5B, KPNA1, KRABD2, KREMEN1, KRT18P12, KRT19, KRT8, KRTAP12-1, KSR1, KXD1, L3MBTL1, LACTB, LAGE3,
LAMC3, LAMTOR1, LAMTOR4, LAMTOR5, LAMTOR5-AS1, LARP6, LCIIAR, LCN12, LCN8, LCT, LDAF1, LDB1, LDHB, LDLRAD2, LDLRAP1, LEPR, LEPROT, LGALS3BP, LGALS4, LGALS8, LGALS8-AS1, LGI1, LHPP, LIG4, LIMA1,
LIMK1, LIN28B-AS1, LIN37, LIN7C, LIN9, LINC00339, LINC00466, LINC00662, LINC00690, LINC00881, LINC00906, LINC00910, LINC00933, LINC00937, LINC00974, LINC01011, LINC01359, LINC01451, LINC01531, LINC01535, LINC01547, LINC01567, LINC01668, LINC01703, LINC01780,
LINC01990, LINC02026, LINC02028, LINC02029, LINC02130, LINC02166, LINC02288, LINC02351, LINC02356, LINC02361, LINC02366, LINC02381, LINC02387, LINC02389, LINC02453, LINC02532, LINC02593, LINC02613, LINC02709, LINC02710, LINC02716, LINC02749, LINC02777, LINC02809, LINC02846,
LINC02953, LINC02983, LINC02987, LINC03011, LINC03223, LINGO1, LINGO3, LITAF, LITAFD, LIX1, LLGL2, LLPH, LMAN2, LMBR1, LMBR1L, LMBRD2, LMNB2, LMNTD2, LMO2, LMTK1, LMTK3, LNCTAM34A, LNPEP, LOC100128079, LOC100128770,
LOC100131496, LOC100420020, LOC100421330, LOC100421842, LOC100506405, LOC100996660, LOC101926907, LOC101927143, LOC101927708, LOC101927822, LOC101928796, LOC101929372, LOC101929408, LOC102723971, LOC105369885, LOC105370024, LOC105370532, LOC105371079, LOC105372253, LOC105372480, LOC105372703, LOC105379342, LOC124900187, LOC124900271, LOC124900275,
LOC124900329, LOC124900372, LOC124900398, LOC124900555, LOC124900559, LOC124901508, LOC124902572, LOC124903094, LOC124903619, LOC124903667, LOC124903808, LOC124904154, LOC124904542, LOC124905119, LOC124905134, LOC124905716, LOC124906209, LOC127814295, LOC646012, LOC729732, LONP1, LOX, LOXL1, LOXL1-AS1, LPCAT3,
LPGAT1, LPGAT1-AS1, LRIG1, LRIG2, LRIG3, LRP1B, LRP3, LRRC15, LRRC23, LRRC27, LRRC37A5P, LRRC41, LRRC42, LRRC46, LRRC49, LRRC71, LRRC8D, LRWD1, LSM14A, LSM4, LSM5, LSMEM1, LST1, LTA4H, LTBP1,
LTBP3, LTBP4, LTC4S, LUC7L, LUC7L2, LUC7L3, LUZP1, LY96, LYRM4-AS1, LYSET, LYSMD1, LYSMD3, LZIC, LZTFL1, LZTS2, LZTS3, MACF1, MACROH2A1, MAF1, MAFB, MAFF, MAFK, MAGI1, MAHAC, MAMDC4,
MAMSTR, MAN2A2, MAN2C1, MAP1LC3B, MAP1LC3B2, MAP1S, MAP2K1, MAP2K2, MAP2K5, MAP2K5-DT, MAP2K6, MAP3K10, MAP3K20, MAP3K3, MAP3K5-AS1, MAP3K6, MAP3K7, MAP4, MAP4K1, MAP4K2, MAP9, MAPK10, MAPK13, MAPK4, MAPK8,
MAPK8IP3, MAPRE1, MARCHF6, MARCHF6-DT, MARCHF9, MARVELD2, MASP2, MAST2, MAST3, MASTL, MAT2A, MATR3, MAU2, MBD3, MBL1P, MBP, MBTPS1, MCAT, MCC, MCEE, MCF2L, MCIDAS, MCM3AP, MCRS1, MCTS2,
MDGA1, MECOM, MECP2, MED11, MED16, MED17, MED18, MED23, MED4, MEF2A, MEGF10, MEGF8, MEIOB, MELK, MEOX1, MEPCE, MERTK, MESD, Metazoa_SRP, METTL1, METTL15, METTL18, METTL21A, METTL2A, MEX3B,
MFAP2, MFAP5, MFN1, MFNG, MFSD11, MFSD12, MFSD8, MGAT4B, MGST3, MIA, MIB1, MIB2, MICA, MICAL2, MICAL3, MICALL2, MICB, MICOS13, MIDEAS, MIDN, MIF, MINAR1, MIR1273C, MIR1284, MIR1302-3,
MIR194-2HG, MIR217, MIR22HG, MIR3135B, MIR3136, MIR3141, MIR3143, MIR3155B, MIR3180-5, MIR3202-1, MIR3613, MIR365A, MIR378A, MIR378H, MIR3913-2, MIR3928, MIR3944, MIR4284, MIR4285, MIR4425, MIR4466, MIR4487, MIR4500HG, MIR4512, MIR4660,
MIR4669, MIR4672, MIR4728, MIR4783, MIR486-1, MIR5087, MIR548Z, MIR5591, MIR5699, MIR5708, MIR606, MIR6068, MIR608, MIR6088, MIR6165, MIR619, MIR624, MIR6514, MIR6728, MIR6739, MIR6860, MIR6885, MIR6892, MIR762HG, MIR8075,
MIR99AHG, MITD1, MKLN1, MKNK2, MKRN2, MKRN2OS, MKS1, MLEC, MLLT6, MLXIP, MMACHC, MMS19, MND1, MNT, MOAP1, MOB3A, MOK, MON2, MORC3, MORF4L1, MORN1, MORN4, MOSPD3, MPC1, MPC2,
MPHOSPH10, MPHOSPH9, MPI, MPND, MPP2, MPP3, MPPE1, MPV17, MRAS, MRC2, MRE11, MRM1, MROH1, MRPL1, MRPL10, MRPL11, MRPL13, MRPL16, MRPL2, MRPL20, MRPL21, MRPL28, MRPL30, MRPL33, MRPL34,
MRPL38, MRPL39, MRPL44, MRPL53P1, MRPS10, MRPS15, MRPS16, MRPS18C, MRPS2, MRPS23, MRPS30, MRPS30-DT, MRPS31, MRPS31P5, MRPS34, MRPS6, MRPS9, MRTFA, MS4A8, MSI2, MT-TA, MT-TC, MT-TN, MT-TY, MTA1,
MTA3, MTATP6P13, MTBP, MTCO3P12, MTERF4, MTF1, MTF2, MTFMT, MTFR2, MTHFD1, MTHFR, MTIF2, MTMR3, MTND2P40, MTND3P10, MTND4LP14, MTND4P18, MTND5P11, MTND5P17, MTOR, MTPAP, MTR, MTRES1P1, MTRF1, MTUS1,
MUC17, MVP, MXD3, MXI1, MXRA7, MYADML2, MYBL2, MYCBP2, MYG1, MYH16, MYH9, MYL11, MYL12A, MYL6, MYLK3, MYO15A, MYO15B, MYO19, MYO1B, MYO1B-AS1, MYO1D, MYO1E, MYO5C, MYOM1, MYOM2,
MYPN, MYRF, N4BP1, NAA25, NABP2, NACA, NACAP5, NACC1, NAE1, NAGA, NAMPT, NAMPT-AS1, NANOS3, NANS, NAPRT, NARF, NARF-AS2, NAV3, NBPF1, NBPF17P, NBPF3, NCAM1, NCAM1-AS2, NCAPD2, NCAPD3,
NCAPH, NCAPH2, NCK2, NCKAP1, NCKAP1L, NCLN, NCOA7, NCOR1, NCOR2, NDE1, NDFIP2, NDRG3, NDRG4, NDST3, NDUFA11, NDUFA9, NDUFAB1P1, NDUFAF1, NDUFAF4, NDUFB8, NDUFB9, NDUFC1, NDUFS3, NDUFS7, NEBL,
NECTIN2, NEDD4L, NEIL1, NEIL2, NEK11, NEK3, NEK5, NEK6, NELFA, NEMF, NEU1, NEUROG1, NEUROG2-AS1, NEXN, NFASC, NFATC1, NFATC2IP-AS1, NFATC4, NFE2L1, NFE2L1-DT, NFIA, NFIC, NFKB2, NFKBIB, NFKBID,
NFKBIE, NHLRC3, NHLRC4, NICN1, NID1, NIF3L1, NINJ1, NIPA2, NIPAL2, NISCH, NIT1, NKAP, NKAPD1, NKAPP1, NKIRAS1, NKIRAS2, NKPD1, NKX2-1, NLRC5, NLRX1, NME1, NME1-NME2, NME4, NME6, NMI,
NMNAT1, NMRAL1, NMRK1, NMRK2, NMT1, NOB1, NOC2L, NOL11, NOL12, NOL3, NOL4, NOLC1, NOP14, NOP16, NOP2, NOP56, NOSIP, NOTCH2, NOTCH3, NOXA1, NPAT, NPC1, NPEPPS, NPHP1, NPHP3,
NPHP3-AS1, NPHS1, NPIPB7, NPLOC4, NPM1, NPRL3, NQO2, NR0B2, NR1H2, NR1H3, NR1I3, NR2C1, NR5A2, NR6A1, NRBP1, NRDC, NRF1, NRG4, NRN1, NRSN2, NRSN2-AS1, NRTN, NSA2, NSD2, NSD3,
NSL1, NSMAF, NSMCE4A, NSMF, NSRP1, NSUN3, NSUN4, NT5C2, NT5DC2, NT5M, NTAN1, NTNG2, NTRK1, NUBP1, NUBPL, NUCB1, NUCB2, NUDC, NUDT17, NUDT19, NUDT21, NUF2, NUFIP2, NUMA1, NUP133,
NUP160, NUP205, NUP210L, NUP62, NUP88, NUS1, NVL, OASL, OAT, OCEL1, OCLN, OCM, OCM2, ODAD4, ODR4, OFD1, OGG1, OGT, OLMALINC, OPRD1, OPTN, OR7E14P, ORAI2, ORC3, ORMDL1,
OSBPL9, OSGIN1, OSTF1, OTOA, OTOG, OTUD3, OTUD5, OTUD7B, OTULINL, OVOS2P, OXSR1, P2RX4, P2RX5, P2RY1, PA2G4, PABPC1, PABPC1L, PABPN1, PACS1, PACSIN1, PACSIN2, PAFAH1B1, PAFAH2, PAIP1, PALB2,
PALM3, PAPOLG, PAPSS1, PAPSS2, PAQR5, PARD6A, PARL, PARN, PARP14, PARP2, PASK, PATJ, PAX5, PAX9, PBLD, PBX1, PBX4, PC, PCBD2, PCBP1-AS1, PCBP2, PCBP3, PCCA, PCDHAC1, PCDHGB1,
PCID2, PCK2, PCLAF, PCLO, PCMTD1, PCNX1, PCSK6, PCSK7, PDCD2L, PDCD6, PDCL3, PDE11A, PDE4C, PDE4DIP, PDE6D, PDE6G, PDE8A, PDE8B, PDGFD, PDLIM7, PDP1, PDP2, PDPN, PDXDC1, PDXK,
PDZD2, PDZD9, PDZRN3, PEAK3, PEBP1, PEG10, PELO, PELO-AS1, PELP1, PER1, PEX13, PEX26, PEX39, PEX5, PFAS, PFDN1, PFDN4, PFKFB3, PFKL, PGAM5, PGBD5, PGD, PGM3, PGPEP1, PGS1,
PHACTR3, PHACTR4, PHB1, PHB2, PHF11, PHF19, PHF20, PHF21A, PHF3, PHF5A, PHF7, PHGDH, PHIP, PHKG1, PHLDA2, PHLDB1, PHLDB3, PHOSPHO1, PHPT1, PHTF2, PHYH, PHYKPL, PI4KB, PIAS1, PIAS4,
PIDD1, PIERCE1, PIGC, PIGN, PIGP, PIGQ, PIH1D1, PIH1D2, PIK3CB, PIK3CD, PIK3IP1, PIK3R2, PIMREG, PIP4P1, PITPNA, PITPNC1, PKD1, PKD1L2, PKIG, PLA2G1B, PLA2G4C, PLA2G6, PLA2G7, PLAC8, PLAUR,
PLCD3, PLCXD1, PLD3, PLEKHA2, PLEKHA4, PLEKHA7, PLEKHA8P1, PLEKHG2, PLEKHG5, PLEKHH3, PLEKHJ1, PLEKHM3, PLIN5, PLK3, PLK4, PLOD1, PLOD3, PLPPR2, PLS1, PLXDC1, PLXNA2, PMEL, PMM1, PMP22, PNKP,
PNN, PNP, PNPLA6, PNRC1, PODXL, POGK, POGLUT3, POGZ, POLA2, POLE2, POLG, POLG-DT, POLG2, POLK, POLM, POLR2H, POLR2I, POLR2J3-UPK3BL2, POLR3B, POLR3C, POLR3F, POLR3K, POLRMT, POMGNT1, POMT1,
PON2, POU6F2, PPARA, PPIA, PPIAP27, PPIB, PPIH, PPIL2, PPIL3, PPIL4, PPIP5K2, PPM1D, PPP1CA, PPP1CC, PPP1R15B, PPP1R26-AS1, PPP1R37, PPP1R3E, PPP1R3G, PPP1R42, PPP1R8, PPP2CA, PPP2R1A, PPP2R2A, PPP2R3B,
PPP2R3C, PPP2R5B, PPP2R5D, PPP6R1, PPP6R2, PPT2, PPT2-EGFL8, PRAMEF18, PRDM10, PRDM10-DT, PRDM15, PRDM5, PRDX1, PRDX3, PRDX4, PRECSIT, PRELID1, PRKACA, PRKAG2, PRKCA, PRKCD, PRKD3, PRKRIP1, PRMT2, PRMT3,
PRNP, PROCR, PRORP, PRORSD1P, PROSER1, PROSER2, PROSER3, PRP4K, PRPF18, PRPF39, PRPF4, PRPF8, PRPH, PRPSAP1, PRPSAP2, PRR14L, PRR19, PRR5, PRRC2A, PRRG2, PRRT1, PRRT2, PRRT3, PRRX2-AS1, PRSS33,
PRSS35, PRSS36, PRSS41, PRSS53, PRSS54, PRTN3, PRUNE2, PRX, PRXL2B, PSD2-AS1, PSMA3, PSMB10, PSMB2, PSMB4, PSMB6, PSMC3, PSMC4, PSMD11, PSMD3, PSMD8, PSMD9, PSMG1, PSMG2, PSMG3-AS1, PSPH,
PSTK, PSTPIP1, PSTPIP2, PTCD2, PTDSS2, PTER, PTGER4, PTGR2, PTK2B, PTK7, PTMA, PTPA, PTPMT1, PTPN1, PTPN13, PTPN2, PTPN21, PTPRF, PTPRN, PTPRS, PTRH2, PTS, PUF60, PUS10, PWWP3A,
PXK, PXN, PXN-AS1, PXT1, PYGL, PYM1, QARS1, QKI, QPRT, QRICH1, QTGAL, R3HCC1, R3HDM1, RAB11A, RAB11FIP1, RAB11FIP3, RAB11FIP4, RAB14, RAB15, RAB18, RAB19, RAB1A, RAB24, RAB26, RAB30,
RAB30-DT, RAB32, RAB33B, RAB34, RAB35, RAB35-AS1, RAB36, RAB37, RAB39A, RAB3D, RAB4A, RAB5B, RAB6A, RAB7A, RABAC1, RABGEF1, RABGEF1P2, RABGGTB, RABIF, RABL6, RACK1, RAD1, RAD23A, RAD23B, RAD51,
RAD51C, RAD52, RAD54B, RAD54L, RAD9A, RADIL, RADX, RAF1, RAI1, RAI14, RAMP2, RAN, RANBP1, RANBP3, RAPGEF1, RAPGEF4-AS1, RARA, RARB, RARS1, RASAL2, RASD2, RASL10A, RASSF7, RASSF8, RBBP5,
RBBP9, RBCK1, RBM10, RBM19, RBM27, RBM27-POU4F3, RBM39, RBM4B, RBMS1, RCAN1, RCAN3, RCCD1, RCN1, RCN3, RCOR3, RDH8, RECK, REEP4, RELB, RELCH, RELL1, RENBP, REPS1, RER1, RERE,
REST, RETSAT, REX1BD, REXO1, REXO4, RFC2, RFT1, RFXANK, RGL2, RGL3, RGS16, RGS2, RGS5, RGS7, RHOBTB1, RHOBTB2, RIBC1, RILPL1, RIPOR1, RIPPLY2, RIT1, RMC1, RMDN1, RMDN3, RN7SKP175,
RN7SKP289, RN7SKP39, RN7SL123P, RN7SL126P, RN7SL12P, RN7SL130P, RN7SL138P, RN7SL15P, RN7SL170P, RN7SL181P, RN7SL20P, RN7SL233P, RN7SL244P, RN7SL3, RN7SL303P, RN7SL311P, RN7SL322P, RN7SL337P, RN7SL346P, RN7SL37P, RN7SL402P, RN7SL444P, RN7SL449P, RN7SL521P, RN7SL541P,
RN7SL574P, RN7SL616P, RN7SL650P, RN7SL664P, RN7SL689P, RN7SL693P, RN7SL70P, RN7SL736P, RN7SL753P, RN7SL775P, RN7SL789P, RN7SL842P, RNA5SP101, RNA5SP146, RNA5SP151, RNA5SP18, RNA5SP195, RNA5SP221, RNA5SP233, RNA5SP258, RNA5SP297, RNA5SP384, RNA5SP440, RNA5SP482, RNA5SP492,
RNASE4, RNASEH1, RNASEH1-DT, RNF11, RNF111, RNF115, RNF126, RNF144A, RNF144B, RNF151, RNF166, RNF167, RNF168, RNF187, RNF214, RNF216, RNF216P1, RNF220, RNF227, RNF41, RNF43, RNF44, RNF6, RNF7, RNPC3-DT,
RNPS1, RNU1-124P, RNU1-6P, RNU11, RNU2-17P, RNU2-34P, RNU2-42P, RNU4-30P, RNU4-60P, RNU4-68P, RNU5A-1, RNU5A-3P, RNU5A-7P, RNU5B-1, RNU6-1, RNU6-1009P, RNU6-1069P, RNU6-1111P, RNU6-1116P, RNU6-1164P, RNU6-1245P, RNU6-1297P, RNU6-22P, RNU6-254P, RNU6-322P,
RNU6-323P, RNU6-379P, RNU6-384P, RNU6-398P, RNU6-433P, RNU6-495P, RNU6-497P, RNU6-554P, RNU6-607P, RNU6-670P, RNU6-674P, RNU6-759P, RNU6-789P, RNU6-82P, RNU6-87P, RNU6-890P, RNU6-938P, RNU6-942P, RNU6-949P, RNU6-955P, RNU6ATAC16P, RNU7-14P, RNU7-165P, RNU7-22P, RNVU1-15,
RNVU1-27, RNVU1-2A, RNVU1-34, RNY1, RNY4P10, RNY4P6, RNY4P7, ROPN1, ROPN1L, RORA, RP2, RPA2, RPH3A, RPL10P12, RPL13AP17, RPL13P4, RPL13P5, RPL14P4, RPL15, RPL18, RPL18AP4, RPL18AP5, RPL19, RPL19P15, RPL21P66,
RPL21P86, RPL21P92, RPL23AP79, RPL26, RPL26L1-AS1, RPL27, RPL27A, RPL29P35, RPL30P12, RPL31P51, RPL32, RPL32P24, RPL35P1, RPL36, RPL36AP32, RPL36AP45, RPL36P17, RPL37A, RPL37A-DT, RPL37AP9, RPL38, RPL4, RPL41, RPL5P30, RPL6,
RPL7AP3, RPL7P17, RPL7P22, RPL9, RPLP0, RPLP1, RPN2, RPPH1, RPRD2, RPS14, RPS15, RPS15A, RPS15AP11, RPS15P9, RPS17P12, RPS17P7, RPS18, RPS18P13, RPS19, RPS20P29, RPS23P1, RPS23P10, RPS25, RPS27, RPS27L,
RPS27P30, RPS29, RPS2P29, RPS2P35, RPS2P51, RPS3AP3, RPS3P3, RPS4X, RPS6, RPS6KA1, RPS6KB1, RPS7, RPS9, RPSA, RPSAP25, RRAGB, RRAGC-DT, RRAS, RRAS2, RRM1, RRM2, RRM2B, RRN3, RRN3P1, RRP1,
RRP15, RRP36, RSL1D1, RSPH3, RSPO2, RSRC2, RSRP1, RTBDN, RTEL1, RTKN, RTL5, RTN2, RTN3, RTN4, RUFY2, RUNX2, RWDD2A, RXRB, RYR1, S100A1, S100A10, S100A13, S100A2, S1PR2, S1PR5,
SAFB, SAMD11, SAMD13, SAMD4B, SAMSN1, SANBR, SARS2, SASH1, SAT1, SAT1-DT, SAT2, SBDS, SBDSP1, SCAF11, SCAF4, SCAMP2, SCAMP5, SCAP, SCARA5, SCARB1, SCDAL, SCFD1, SCGB1A1, SCGN, SCIRT,
SCN1B, SCN8A, SCP2, SCPPPQ1, SCYL1, SDAD1P1, SDCCAG8, SDE2, SDHAP1, SDHAP2, SDHAP3, SDHAP4, SDHB, SDS, SEC13, SEC14L6, SEC1P, SEC23A, SEC23A-AS1, SEC31A, SEH1L, SELENOH, SELENON, SELENOOLP, SELENOV,
SELENOW, SEMA4B, SEMA5B, SEMA6A, SEMA6B, SENP3, SENP6, SEPTIN2, SEPTIN9, SERBP1, SERHL2, SERINC5, SERP1, SERPINE1, SERPINF1, SERPING1, SERTAD1, SERTAD4, SESN1, SESN2, SET, SETD1A, SETD4, SETD5, SEZ6L2,
SF3A2, SF3B1, SF3B2, SF3B5, SF3B6, SFI1, SFSWAP, SFT2D1, SFT2D2, SFXN2, SGCE, SGK1, SGK3, SGO1, SGPP1, SGSM1, SH2D3A, SH2D3C, SH2D5, SH2D6, SH3BP1, SH3BP4, SH3BP5, SH3D19, SH3PXD2A-AS1,
SHANK2, SHARPIN, SHBG, SHC4, SHD, SHISA5, SHISAL2B, SHKBP1, SHLD1, SHMT1, SHROOM3, SIL1, SIPA1L3, SIRT1, SIRT2, SIRT4, SIRT5, SIRT6, SKAP1, SKAP2, SKI, SKIC3, SKOR1-AS1, SKP1, SKP2,
SLC11A2, SLC12A2, SLC12A2-DT, SLC12A4, SLC12A9, SLC16A14, SLC16A3, SLC17A1, SLC17A5, SLC18A1, SLC1A4, SLC1A6, SLC20A1, SLC20A2, SLC24A1, SLC25A1, SLC25A15, SLC25A16, SLC25A19, SLC25A23, SLC25A28, SLC25A29, SLC25A3, SLC25A31, SLC25A34,
SLC25A36, SLC25A45, SLC25A53, SLC29A4, SLC2A1, SLC2A1-DT, SLC2A8, SLC30A10, SLC30A3, SLC33A1, SLC35B1, SLC35E1, SLC35F1, SLC35G1, SLC36A4, SLC37A3, SLC38A10, SLC38A11, SLC38A9, SLC39A1, SLC39A11, SLC39A3, SLC3A2, SLC43A1, SLC43A2,
SLC44A1, SLC44A2, SLC46A1, SLC47A1, SLC47A1P1, SLC48A1, SLC51A, SLC5A3, SLC61A1, SLC6A12, SLC6A12-AS1, SLC6A4, SLC6A6, SLC7A1, SLC7A2, SLC7A5, SLC7A6, SLC7A7, SLC8B1, SLC9A5, SLC9A8, SLCO6A1, SLF2, SLFN11, SLX9,
SMAD3, SMAD4, SMAD5, SMAD9, SMARCA4, SMARCB1, SMARCC1, SMARCC2, SMARCD2, SMC1A, SMC1B, SMCO4, SMCR2, SMG1P7, SMG5, SMG6, SMG7, SMG7-AS1, SMG8, SMG9, SMIM10, SMIM10L1, SMIM14-DT, SMIM19, SMIM26,
SMPDL3B, SMUG1-AS1, SMURF2, SNAP23, SNAP23P1, SNAP47, SNAPC5, SNHG12, SNHG16, SNHG29, SNHG32, SNHG5, SNORA13, SNORA23, SNORA41B, SNORA44, SNORA61, SNORA70G, SNORA70H, SNORA74, SNORA80C, SNORA80D, SNORD12B, SNORD3P1, SNORD48,
SNORD73A, SNRNP25, SNRNP35, SNRNP40, SNRPA, SNRPA1, SNRPC, SNRPD3, SNRPF, SNU13, SNUPN, SNX10-AS1, SNX15, SNX29, SNX33, SNX5, SOBP, SOCS3, SOD1, SOD2, SORBS3, SORL1, SORT1, SOX9-AS1, SP110,
SPACA5, SPACA9, SPACDR, SPAG1, SPAG4, SPAG5, SPAG7, SPART, SPATA12, SPATA13, SPATA17, SPATA21, SPATA4, SPECC1, SPEF2, SPEN, SPHK1, SPHK2, SPINT2, SPIRE1, SPIRE2, SPMIP2, SPOCD1, SPOPL, SPOUT1,
SPPL2B, SPPL3, SPRTN, SPRY2, SPRYD7, SPTAN1, SPTBN4, SQSTM1, SRA1, SRD5A3, SREBF1, SREBF2, SRP68, SRP9, SRPK2, SRR, SRRD, SRRM1, SRRM2, SRRM3, SRRT, SRSF12, SS18L2, SSBP2, SSBP3,
SSC4D, SSH1, SSTR2, ST13, ST20, ST20-MTHFS, ST3GAL5, ST6GAL1, ST7L, ST8SIA5, ST8SIA5-DT, STAG2, STAM, STAM-DT, STAMBPL1, STAP2, STARD13, STARD4-AS1, STAT1, STAT3, STAT6, STEAP1, STEEP1, STING1, STK17A,
STK32B, STK38, STK38L, STK40, STMN1, STMN2, STMN3, STOML3, STOX1, STPG1, STRAP, STRBP, STRC, STRN3, STRN4, STT3A, STUM, STX16, STX16-NPEPL1, STX18, STX1A, STX3, STX6, STYXL2, SULT1A1,
SULT2A1, SUN1, SUOX, SUPT3H, SVBP, SVIL, SVIP, SWI5, SYAP1, SYCN, SYMPK, SYNC, SYNE2, SYNPO2, SYNRG, SYPL1P2, SYT14, SYT16, SYT7, SYT8, SYTL1, SYTL5, TACC1, TACO1, TACR2,
TADA2B, TADA3, TAF1, TAF11, TAF1B, TAF2, TAF4B, TAF6, TALDO1, TAMALIN, TANC2, TANGO2, TANGO6, TAOK1, TAOK3, TAP2, TARDBP, TARS1, TARS2, TASOR, TASOR2, TATDN1, TATDN3, TBC1D1, TBC1D13,
TBC1D19, TBC1D22A, TBC1D2B, TBC1D3P7, TBC1D9, TBCB, TBCCD1, TBCD, TBL2, TBX2, TCAP, TCEA1, TCEA3, TCEAL9, TCF12, TCF25, TCF3, TCF7L1, TCF7L2, TCHP, TCTN1, TCTN3, TDG, TDH, TDH-AS1,
TDRD10, TDRD3, TDRKH, TDRP, TEDC2, TEFM, TEKT5, TENT2, TENT4A, TENT5B, TESK2, TEX264, TEX46, TFEB, TGDS, TGFB1I1, TGFBR3L, TGIF1, TGM2, TGS1, THAP1, THAP10, THAP4, THAP8, THBS3-AS1,
THBS4, THEM4, THOC2, THRA, THRSP, THTPA, THUMPD1, TIAL1, TIGD1, TIMM29, TIMM50, TIPE1, TIPIN, TJAP1, TJP1, TJP3, TKTL1, TLCD1, TLE2, TLE5, TLE6, TLK2, TLR5, TLX1, TLX3,
TM2D1, TM2D2, TM7SF3, TM9SF3, TMC5, TMC6, TMC7, TMC8, TMED2, TMEM100, TMEM106C, TMEM11, TMEM120A, TMEM131L, TMEM132A, TMEM134, TMEM138, TMEM139, TMEM144, TMEM14B, TMEM14B-DT, TMEM14C, TMEM17, TMEM170B, TMEM171,
TMEM183A, TMEM184B, TMEM187, TMEM191A, TMEM200B, TMEM204, TMEM222, TMEM248, TMEM254, TMEM259, TMEM268, TMEM40, TMEM41A, TMEM42, TMEM50A, TMEM50B, TMEM59L, TMEM62, TMEM63A, TMEM68, TMEM69, TMEM70, TMEM79, TMEM91, TMEM98,
TMEM9B, TMOD3, TMPRSS9, TMTC1, TMTC2, TMTC3, TMUB2, TNFAIP3, TNFRSF12A, TNFRSF1A, TNFSF12, TNNC1, TNPO2, TNRC18, TNRC6B, TNS2, TNS2-AS1, TOB1, TOM1, TOMM22, TOMM40, TOMM40L, TOMM7, TONSL, TOP2A,
TOP3A, TOP3B, TOPORS, TOR1AIP1, TOR1B, TP53BP2, TP53I13, TP53I3, TP73, TPCN1, TPD52L2, TPGS1, TPGS2, TPI1, TPM2, TPM4, TPP2, TPR, TPRKB, TPST2, TPT1, TRA2A, TRA2B, TRAF2, TRAF3IP2,
TRAF4, TRAF6, TRAP1, TRAPPC11, TRAPPC14, TRAPPC2, TRAPPC4, TRAPPC5, TRAPPC8, TRAV41, TRDMT1, TRERF1, TRGJ1, TRIM2, TRIM28, TRIM45, TRIM47, TRIM50, TRIM52, TRIM56, TRIM67, TRIM69, TRIM7, TRIM8, TRIP4,
TRMT1, TRMT13, TRMU, TRNAU1AP, TROAP, TRPM6, TRPV2, TRPV4, TSC22D1, TSC22D3, TSLIG3C, TSPAN16, TSPAN4, TSPYL6, TSR2, TSSK3, TTC12, TTC12-DT, TTC21B, TTC27, TTC3, TTC33, TTC39C, TTC4, TTC9C,
TTI2, TTLL13, TTLL3, TTLL7, TTLL9, TTYH3, TUB, TUBA1C, TUBB3, TUBB4A, TUBD1, TUBG2, TUBGCP6, TULP1, TUSC2, TUT1, TUT7, TVP23B, TXLNA, TXNDC11, TYMS, TYSND1, TYW1, TYW1B, TZMP1,
UACA, UBAC2, UBAC2-AS1, UBAP1, UBAP1L, UBAP2, UBC, UBE2D2, UBE2G1, UBE2H, UBE2O, UBE2Q1, UBE2Q2P1, UBE2Q2P9, UBE2V2, UBE4B, UBFD1, UBL7, UBN1, UBOX5, UBP1, UBR7, UBTF, UCKL1, UIMC1,
ULBP1, UNC13A, UNC13D, UNC45A, UPF3A, UPK3A, UQCC1, UQCC5, UQCC6, UQCRHL, URI1, UROD, USB1, USF1, USHBP1, USP10, USP12, USP2, USP24, USP3, USP30, USP39, USP40, USP45, USP7,
USP8, USPL1, UTP11, UXS1, UXT, VAMP1, VANGL1, VARS1, VARS2, VAT1, VAV3, VDAC2, VDAC3, VEZF1, VEZT, VGLL4, VIRMA, VKORC1, VMAC, VMP1, VPS13B, VPS13B-DT, VPS13D, VPS18, VPS25,
VPS26C, VPS33A, VPS33B-DT, VPS35L, VPS37D, VPS51, VPS52, VPS72, VPS8, VRK1, VSIG10, VSTM2L, VTA1, VTRNA1-1, VTRNA1-2, VWA3A, VWA7, VWA8, VWA8-AS1, VXN, WARS1, WARS2-AS1, WASHC5, WBP1, WDFY4,
WDR11, WDR11-DT, WDR12, WDR13, WDR18, WDR20, WDR25, WDR31, WDR33, WDR36, WDR59, WDR6, WDR70, WDR76, WDR87, WDR89, WEE1, WFDC21P, WHAMM, WIPI1, WIPI2, WNK2, WNT10A, WNT3, WNT5B,
WNT7B, WRNIP1, WSCD1, WWOX, XIST, XKR8, XPO6, XPOTP1, XRCC3, YARS1, YBEY, YBX3, YIF1B, YJU2, YJU2B, YME1L1, YPEL1, YPEL2, Y_RNA, Z82243.1, Z93930.3, Z98742.1, Z99774.1, ZBED8L, ZBTB22,
ZBTB3, ZBTB32, ZBTB35, ZBTB37, ZBTB38, ZBTB4, ZBTB40, ZBTB47, ZBTB9, ZC3H10, ZC3H12A, ZC3H12D, ZC3H3, ZC3H4, ZC3H7A, ZC3HC1, ZCCHC24, ZCCHC7, ZCCHC8, ZCWPW1, ZDBF2, ZDHHC16, ZDHHC17, ZDHHC20, ZDHHC8BP,
ZEB2, ZEB2-AS1, ZER1, ZFAND1, ZFAND2A, ZFAND3, ZFAND3-DT, ZFHX2, ZFP30, ZFP57, ZFP90, ZFR, ZFR2, ZFTRAF1, ZFYVE16, ZG16, ZKSCAN2, ZKSCAN3, ZKSCAN5, ZMIZ2, ZMYM4, ZMYM5, ZNF106, ZNF114, ZNF132,
ZNF138, ZNF155, ZNF160, ZNF165, ZNF181, ZNF182, ZNF19, ZNF207, ZNF213, ZNF213-AS1, ZNF221, ZNF224, ZNF225, ZNF225-AS1, ZNF226, ZNF227, ZNF230, ZNF230-DT, ZNF234, ZNF25, ZNF25-DT, ZNF260, ZNF263, ZNF276, ZNF283,
ZNF286A, ZNF286B, ZNF30, ZNF302, ZNF335, ZNF341, ZNF345, ZNF350, ZNF382, ZNF383, ZNF385A, ZNF385C, ZNF391, ZNF395, ZNF397, ZNF398, ZNF408, ZNF420, ZNF425, ZNF428, ZNF441, ZNF45, ZNF460, ZNF473-AS1, ZNF473CR,
ZNF48, ZNF490, ZNF497, ZNF503-AS1, ZNF506, ZNF513, ZNF527, ZNF532, ZNF536, ZNF546, ZNF552, ZNF555, ZNF566, ZNF568, ZNF569, ZNF57, ZNF570, ZNF575, ZNF580, ZNF581, ZNF584, ZNF585B, ZNF593, ZNF599, ZNF606,
ZNF609, ZNF625, ZNF628, ZNF638, ZNF639, ZNF644, ZNF655, ZNF668, ZNF687, ZNF688, ZNF689, ZNF696, ZNF697, ZNF717, ZNF746, ZNF764, ZNF775, ZNF780A, ZNF780B, ZNF790, ZNF791, ZNF792, ZNF793, ZNF793-AS1, ZNF808,
ZNF829, ZNF839, ZNF84, ZNF843, ZNF850, ZNF850-DT, ZNF875, ZNF890P, ZNHIT3, ZP3, ZRANB1, ZSCAN23, ZSCAN25, ZSCAN31, ZSCAN5A, ZSCAN5A-AS1, ZSWIM3, ZSWIM4, ZSWIM8, ZUP1, ZWILCH, ZYX, ZZEF1
